Structure: engulfing cell
Species: Caenorhabditis elegans
Database: WormBase anatomy annotations
Description: cell that engulfs a cell undergoing programmed cell death (PCD, apoptosis).
Identifier: WBbt:0007803
Parent terms: is a Cell

Genes expressed here (3):
- psr-1 (Bifunctional arginine demethylase and lysyl-hydroxylase psr-1;JmjC domain-containing protein): WBPaper00046300
- rme-4 (UDENN domain-containing protein): WBPaper00055285
- ced-1 (Cell death abnormality protein 1): WBPaper00031556
